Organism: Homo sapiens
Source: Enrichr library Virus-Host PPI P-HIPSTer 2020
Set type: human proteins that interact, or are predicted to interact, with a virus or viral protein
Resource: http://phipster.org/

Genes (110):
- BRCA1 (BRCA1 DNA repair associated)
- ATP5MC3 (ATP synthase membrane subunit c locus 3)
- ATP5MC1 (ATP synthase membrane subunit c locus 1)
- CLINT1 (clathrin interactor 1)
- H2AC4 (H2A clustered histone 4)
- RAD23B (RAD23 nucleotide excision repair protein B)
- DYNC1H1 (dynein cytoplasmic 1 heavy chain 1)
- HIP1R (huntingtin interacting protein 1 related)
- VCAM1 (vascular cell adhesion molecule 1)
- STAT1 (signal transducer and activator of transcription 1)
- TRIM24 (tripartite motif containing 24)
- CHRNA1 (cholinergic receptor nicotinic alpha 1 subunit)
- H2BC14 (H2B clustered histone 14)
- H2BC18 (H2B clustered histone 18)
- H2AJ (H2A.J histone)
- MAVS (mitochondrial antiviral signaling protein)
- H2AZ2 (H2A.Z variant histone 2)
- PATJ (PATJ crumbs cell polarity complex component)
- ATP1B1 (ATPase Na+/K+ transporting subunit beta 1)
- LILRB1 (leukocyte immunoglobulin like receptor B1)
- BRD4 (bromodomain containing 4)
- FN1 (fibronectin 1)
- TP53 (tumor protein p53)
- GRB2 (growth factor receptor bound protein 2)
- SRC (SRC proto-oncogene, non-receptor tyrosine kinase)
- PABPC1 (poly(A) binding protein cytoplasmic 1)
- SESN1 (sestrin 1)
- RND1 (Rho family GTPase 1)
- RHOA (ras homolog family member A)
- RAB1A (RAB1A, member RAS oncogene family)
- MACROH2A1 (macroH2A.1 histone)
- EP300 (EP300 lysine acetyltransferase)
- MAFB (MAF bZIP transcription factor B)
- YWHAQ (tyrosine 3-monooxygenase/tryptophan 5-monooxygenase activation protein theta)
- H2BC4 (H2B clustered histone 4)
- ZNF263 (zinc finger protein 263)
- H2AC25 (H2A clustered histone 25)
- ZMYND8 (zinc finger MYND-type containing 8)
- H2BC17 (H2B clustered histone 17)
- COA6 (cytochrome c oxidase assembly factor 6)
- SPAST (spastin)
- SPTAN1 (spectrin alpha, non-erythrocytic 1)
- BRWD3 (bromodomain and WD repeat domain containing 3)
- H2AC18 (H2A clustered histone 18)
- MEIS3P1 (Meis homeobox 3 pseudogene 1)
- H2BC15 (H2B clustered histone 15)
- HSPA4 (heat shock protein family A (Hsp70) member 4)
- SFN (stratifin)
- BAG3 (BAG cochaperone 3)
- H2AC11 (H2A clustered histone 11)
- H2AC6 (H2A clustered histone 6)
- APP (amyloid beta precursor protein)
- ELAVL1 (ELAV like RNA binding protein 1)
- RBM25 (RNA binding motif protein 25)
- YWHAG (tyrosine 3-monooxygenase/tryptophan 5-monooxygenase activation protein gamma)
- STK3 (serine/threonine kinase 3)
- YWHAE (tyrosine 3-monooxygenase/tryptophan 5-monooxygenase activation protein epsilon)
- YWHAH (tyrosine 3-monooxygenase/tryptophan 5-monooxygenase activation protein eta)
- H2AX (H2A.X variant histone)
- TCERG1 (transcription elongation regulator 1)
- BRD10 (bromodomain containing 10)
- PIK3R1 (phosphoinositide-3-kinase regulatory subunit 1)
- TERF1 (telomeric repeat binding factor 1)
- H2AC21 (H2A clustered histone 21)
- SUMO2 (small ubiquitin like modifier 2)
- GHR (growth hormone receptor)
- H2BC26 (H2B clustered histone 26)
- H2AC20 (H2A clustered histone 20)
- SESN3 (sestrin 3)
- CCT8 (chaperonin containing TCP1 subunit 8)
- MEIS3 (Meis homeobox 3)
- CECR2 (CECR2 histone acetyl-lysine reader)
- PTK2B (protein tyrosine kinase 2 beta)
- H2AC12 (H2A clustered histone 12)
- RPRD1B (regulation of nuclear pre-mRNA domain containing 1B)
- EZR (ezrin)
- CDC42 (cell division cycle 42)
- HIP1 (huntingtin interacting protein 1)
- TARS1 (threonyl-tRNA synthetase 1)
- ATP5MC2 (ATP synthase membrane subunit c locus 2)
- STAT3 (signal transducer and activator of transcription 3)
- TUBA1A (tubulin alpha 1a)
- H2BC21 (H2B clustered histone 21)
- H2BC5 (H2B clustered histone 5)
- ATM (ATM serine/threonine kinase)
- B2M (beta-2-microglobulin)
- H2BC1 (H2B clustered histone 1)
- CTNNB1 (catenin beta 1)
- TERF2 (telomeric repeat binding factor 2)
- H2AC7 (H2A clustered histone 7)
- ESR1 (estrogen receptor 1)
- SPART (spartin)
- EGFR (epidermal growth factor receptor)
- EPN1 (epsin 1)
- YWHAB (tyrosine 3-monooxygenase/tryptophan 5-monooxygenase activation protein beta)
- MEIS1 (Meis homeobox 1)
- RAB12 (RAB12, member RAS oncogene family)
- CREB3L1 (cAMP responsive element binding protein 3 like 1)
- BRDT (bromodomain testis associated)
- SQSTM1 (sequestosome 1)
- RAB9B (RAB9B, member RAS oncogene family)
- ING5 (inhibitor of growth family member 5)
- RHOG (ras homolog family member G)
- MSN (moesin)
- SMARCA4 (SWI/SNF related BAF chromatin remodeling complex subunit ATPase 4)
- RND2 (Rho family GTPase 2)
- ABTB3 (ankyrin repeat and BTB domain containing 3)
- YWHAZ (tyrosine 3-monooxygenase/tryptophan 5-monooxygenase activation protein zeta)
- H2AC14 (H2A clustered histone 14)
- H2BC13 (H2B clustered histone 13)

Gene list: Sagiyama virus full_polyprotein 1..1253 (gene: C-E3-E2-6K-E1)
